Glial cell, Inferior colliculus
Mus musculus, CellMarker 2.0

Cell Ontology: CL:0000125
Papers: Transcriptomic analysis links diverse hypothalamic cell types to fibroblast growth factor 1-induced sustained diabetes remission. Nature communications 2020 (PMID 32895383)
Tissue: Inferior colliculus
Condition: normal

Marker genes (3):
- Gfap (glial fibrillary acidic protein): experiment (PMID 32895383)
- S100a10 (S100 calcium binding protein A10 (calpactin)): experiment (PMID 32895383)
- Vim (vimentin): experiment (PMID 32895383)
